NIBAN3 (Homo sapiens): relations recorded in curated interaction databases

NIBAN3 interacts with BAG3 (IntAct/BioGRID) [PMID 32296183]; CCNF (BioGRID) [PMID 36114006]; GCG (BioGRID) [PMID 30713523]; HSP90B1 (IntAct/BioGRID) [PMID 30021884]; MDFI (IntAct/BioGRID) [PMID 32296183].